Organism: Caenorhabditis elegans
Source: WormBase anatomy annotations

Genes expressed here (3):
- eor-1 (C2H2-type domain-containing protein;Zinc finger protein): WBPaper00041419
- nphp-1 (Nephrocystin-1-like protein): partial, WBPaper00025119
- nphp-4 (uncharacterized protein): partial, WBPaper00025119

Further genes annotated to more specific terms (8):
egl-17, gar-3, cho-1, unc-17, cysl-1, unc-7, unc-103, rig-6

Structure: cloacal ganglion
A pair of neuronal ganglia in the adult male tail, lying on either side of the proctodeum, but not found in the hermaphrodite.
Identifier: WBbt:0005348
Parent terms: is a ganglion
Child terms with annotated genes: PChR (1); PChL (1); PCCR (2); PCCL (2); PCBR (7); PCBL (7); PCAR (5); PCAL (5)
